Organism: Mus musculus
Source: miEAA, miRWalk GO mature

microRNAs (10):
mmu-miR-136-5p, mmu-miR-149-5p, mmu-miR-15a-5p, mmu-miR-24-3p, mmu-miR-324-3p, mmu-miR-34b-5p, mmu-miR-541-5p, mmu-miR-758-3p, mmu-miR-7b-5p, mmu-miR-9-5p

microRNA set: GO0031698 beta 2 adrenergic receptor binding
